PPP2R5A
Homo sapiens, Harmonizome dataset Pathway Commons Protein-Protein Interactions

protein phosphatase 2, regulatory subunit B', alpha. The product of this gene belongs to the phosphatase 2A regulatory subunit B family. Protein phosphatase 2A is one of the four major Ser/Thr phosphatases, and it is implicated in the negative control of cell growth and division. It consists of a common heteromeric core enzyme, which is composed of a catalytic subunit and a constant regulatory subunit, that associates with a variety of regulatory subunits. The B regulatory subunit might modulate substrate selectivity and catalytic activity. This gene encodes an alpha isoform of the regulatory subunit B56 subfamily. Alternative transcript variants encoding distinct isoforms have been found for this gene. [provided by RefSeq, Dec 2010] (NCBI Entrez Gene Database, 5525)

Link: http://www.ncbi.nlm.nih.gov/gene/5525
Set type: interacting protein
Association: protein-protein associations from low-throughput or high-throughput protein-protein interaction data
Measurement: association by data aggregation

Genes (222):
ACTL6A, ADNP, AHDC1, AKT1, AKT2, AKT3, APC, ARHGEF2, AURKB, AXIN1, BCL2, BCL7A, BEST1, C1QBP, CBX1, CBX3, CBX5, CCNB1, CCNB2, CCT2, CCT3, CCT4, CCT5, CCT6A, CCT7,
CCT8, CDCA8, CDK1, CEP43, CHAF1A, CHAF1B, CHAMP1, CHEK2, CSNK1A1, CTLA4, CTNNB1, CTTNBP2, CTTNBP2NL, DDX21, DHX30, DSN1, DYNLL1, DZIP1, EHMT1, EHMT2, EIF2AK2, ESPL1, FECH, FRAT1, FRAT2,
FZD5, FZD6, GNL3, GSK3A, GSK3B, HSPA5, IFIH1, IGBP1, INCENP, IPO8, JAK2, KPNA2, KPNA3, KPNA4, KSR1, LRIF1, LRP6, MAP3K3, MAP7D3, MAPT, MAU2, MAX, MIS12, MOB4, MYBBP1A,
MYC, NARF, NEK1, NIPBL, NOP2, NOS3, NSL1, ONECUT1, PDPK1, PIN1, PMF1, POGZ, PPFIA1, PPFIA2, PPFIA3, PPME1, PPP2CA, PPP2CB, PPP2R1A, PPP2R1B, PPP2R2A, PPP2R2D, PPP2R3B, PPP2R5B, PPP2R5C,
PPP2R5D, PPP2R5E, PRKCA, PRR14, PSMA1, PSMA2, PSMA3, PSMA4, PSMA5, PSMA6, PSMA7, PSMA8, PSMB1, PSMB10, PSMB2, PSMB3, PSMB4, PSMB5, PSMB6, PSMB7, PSMB8, PSMB9, PSMC1, PSMC2, PSMC3,
PSMC4, PSMC5, PSMC6, PSMD1, PSMD10, PSMD11, PSMD12, PSMD13, PSMD14, PSMD2, PSMD3, PSMD4, PSMD5, PSMD6, PSMD7, PSMD8, PSMD9, PSME1, PSME2, PSME3, PSME4, PSMF1, PTPA, PTTG1, PYGM,
RAF1, RBBP4, RBBP7, RLF, RNF41, RPL17, RPL26, RPL26L1, RPL5, RSL1D1, SCAI, SENP7, SET, SGO1, SGO2, SHC1, SLMAP, SMARCA2, SMARCA4, STAG2, STAT1, STAT2, STRIP1, STRN, STRN3,
STRN4, SUV39H1, SUV39H2, SUZ12, TCP1, TIMM50, TP63, TRIM28, TUBA1A, TUBA1C, TUBB, UBC, WIZ, WNT3A, ZFP1, ZFP82, ZMYM3, ZNF195, ZNF227, ZNF264, ZNF274, ZNF280D, ZNF302, ZNF324, ZNF324B,
ZNF45, ZNF460, ZNF462, ZNF483, ZNF518A, ZNF552, ZNF566, ZNF568, ZNF569, ZNF585A, ZNF585B, ZNF620, ZNF625, ZNF649, ZNF688, ZNF689, ZNF724, ZNF747, ZNF764, ZNF773, ZNF8, ZNF829
